# PPP2R2D

Organism: Homo sapiens
Source: miEAA, miRTarBase mature

microRNAs (2):
hsa-miR-133b, hsa-miR-192-5p
